GO Biological Process 2026
Organism: Homo sapiens
Source: Enrichr
Each entry lists genes annotated to a Gene Ontology biological process.

Hematopoietic Stem Cell Migration (GO:0035701): BCL11B, GAS6, GPLD1, JAM2, JAM3
Antigen Processing and Presentation of Lipid Antigen via MHC Class Ib (GO:0048003): CD1A, CD1B, CD1C, CD1D, CD1E
Cardiac Muscle Cell-Cardiac Muscle Cell Adhesion (GO:0086042): CTNNA3, CXADR, DSC2, DSG2, DSP, JUP, PKP2
Regulation of Endoplasmic Reticulum Tubular Network Organization (GO:1903371): ARL6IP1, LNPK, RAB3GAP1, RAB3GAP2, TMEM33
Negative Regulation of Cardiac Muscle Adaptation (GO:0010616): APLNR, ATP2B4, FOXO1, LMNA, MLIP, PPARG
Regulation of Endothelial Cell Chemotaxis to Fibroblast Growth Factor (GO:2000544): CXCL13, FGF1, FGF16, FGF18, FGF2, FGF4
Regulation of Endothelial Cell-Matrix Adhesion (GO:1904904): CEACAM6, FUT1, GFUS, LEF1, MMP12, PLPP3, RIN2, RRAS
Regulation of Endothelial Tube Morphogenesis (GO:1901509): ADAMTS12, CXCL10, FGF1, FOXP1, ITGAX
Lens Fiber Cell Morphogenesis (GO:0070309): ABI2, ATF4, EFNA5, EPHA2, PROX1
Regulation of Cellular Extravasation (GO:0002691): ADAM8, BST1, FUT7, FUT9, ICAM1, LYVE1, PLVAP, THY1
Reg of Epithelial to Mesenchymal Transition Involved in Endocardial Cushion Formation (GO:1905005): ENG, TGFB1, TGFB2, TGFB3, TGFBR1, TGFBR2
Regulation of Epithelial Tube Formation (GO:1905276): EGF, FGF2, MMRN2, PIK3CD, VEGFA
Regulation of Establishment of T Cell Polarity (GO:1903903): ABL1, ABL2, DOCK8, FLOT2, GSN, RIPOR2
Regulation of Establishment of Protein Localization to Telomere (GO:0070203): ACD, CCT6A, TCP1, TERF1, USP7, WRAP53
Regulation of Extracellular Matrix Constituent Secretion (GO:0003330): ADTRP, BMP2, IER3IP1, NOTCH1, RGCC, RIC1, TNFRSF1A, TNFRSF1B
Positive Regulation of Inositol Phosphate Biosynthetic Process (GO:0060732): AVPR1B, CD244, GPER1, LHCGR, P2RY6, PTH, PTH1R, SNCA
Regulation of Fever Generation (GO:0031620): IL1B, PTGER3, PTGES, PTGS2, TNF
Mitochondrial RNA Modification (GO:1900864): CDK5RAP1, METTL8, NSUN4, OSGEPL1, TRIT1, YRDC
Regulation of Glial Cell Apoptotic Process (GO:0034350): CCL2, DLL1, PRKCA, PRKCD, PRKCH, PRKCI, TREM2
Regulation of Glial Cell Migration (GO:1903975): ATP1B2, CRKL, CX3CR1, GPR183, P2RY12
Regulation of Glomerular Filtration (GO:0003093): EMP2, F2R, F2RL1, GAS6, PDGFB, PTPRO
Regulation of Glomerular Mesangial Cell Proliferation (GO:0072124): BMP4, BMP7, IL6R, PDGFA, PDGFB
Regulation of Glucagon Secretion (GO:0070092): AIMP1, FFAR4, IL6, PASK, SRRM3, SYT7
Negative Regulation of Neurotransmitter Secretion (GO:0046929): GGCX, PNKD, PRKN, SLC30A1, SYT11
Regulation of Glucocorticoid Biosynthetic Process (GO:0031946): DGKQ, H6PD, MC2R, NR5A2, POMC
Regulation of Glycoprotein Metabolic Process (GO:1903018): ACER2, APCS, CCDC134, GATA1, PTX3, RAB1A, RAB1B
Regulation of Granulocyte Colony-Stimulating Factor Production (GO:0071655): CD34, HAVCR2, ISL1, LILRA2, TSLP
Regulation of Growth Hormone Receptor Signaling Pathway (GO:0060398): GDF15, GHRL, HNF4A, JAK2, LEPROT, LEPROTL1, MBD5, SOCS2
Regulation of Growth Hormone Secretion (GO:0060123): ADCYAP1, CHD7, DRD2, GHRH, GHRHR, GHRL, SELENOT
Positive Regulation of Protein Localization to Centrosome (GO:1904781): APC, BICD1, CEP250, GSK3B, MARK4, NUP62, PARD6A
Regulation of Hematopoietic Stem Cell Proliferation (GO:1902033): ACE, EIF2AK2, KAT7, N4BP2L2, THPO, TSC22D1
Regulation of Heme Biosynthetic Process (GO:0070453): ABCB10, ABCB7, MIMS2, SLC6A9, SRRD
Regulation of Hemoglobin Biosynthetic Process (GO:0046984): ABCB10, EIF2AK1, KLF4, LDB1, PRMT1, SLC25A37, SLC6A9
Regulation of Hepatocyte Proliferation (GO:2000345): CEACAM1, FBXW7, HPN, MDK, PTN, RTN4, XBP1
Epithelial Cell Apoptotic Process (GO:1904019): BID, CAPN10, CASP6, GSN, RYR2, SIX3
Negative Regulation of Peroxisome Proliferator Activated Receptor Signaling Pathway (GO:0035359): ASXL1, HUWE1, PAQR3, PLIN5, STUB1, TWIST1
Regulation of Homophilic Cell Adhesion (GO:1903385): CEACAM1, PTPN23, PTPRG, PTPRR, TENM3
Activation of Store-Operated Calcium Channel Activity (GO:0032237): ASPH, CRACR2A, STIM1, STIM2, STIMATE
Regulation of Hormone Biosynthetic Process (GO:0046885): ARNT, DGKQ, EGR1, FFAR3, HIF1A, STC2
Regulation of Hydrogen Peroxide Biosynthetic Process (GO:0010728): DUOXA1, DUOXA2, FYN, MPV17L, ZNF205
